Pirenzepine Action Pathway
Mus musculus, SMPDB, Enrichment Map gene sets

Identifier: SMP0000246
Note: members projected from human orthologs

Genes (9):
- Atp4a (ATPase, H+/K+ exchanging, gastric, alpha polypeptide)
- Atp4b (ATPase, H+/K+ exchanging, beta polypeptide)
- Ca1 (carbonic anhydrase 1)
- Cckbr (cholecystokinin B receptor)
- Chrm3 (cholinergic receptor, muscarinic 3, cardiac)
- Gast (gastrin)
- Hrh2 (histamine receptor H2)
- Sst (somatostatin)
- Sstr4 (somatostatin receptor 4)
